abnormal actin cortical patch internalization
Schizosaccharomyces pombe, PomBase single-locus phenotype annotations

A cellular process phenotype observed in the vegetative growth phase of the life cycle in which actin cortical patch internalization is abnormal. Actin cortical patch internalization is the process in which the patch moves from the cell surface to the inside of the cell.

Identifier: FYPO:0000743
Synonyms: abnormal actin cortical patch internalisation; abnormal actin cortical patch internalization during vegetative growth; abnormal actin patch internalization; abnormal actin patch internalization; abnormal F-actin patch internalization
Parent terms: is a abnormal actin cortical patch localization during vegetative growth
Child terms with annotated genes: delayed onset of actin cortical patch internalization (7); abolished actin cortical patch internalization (1); premature actin cortical patch internalization (1)

Genes whose perturbation gives this phenotype (3):
- apl3 (AP-2 adaptor complex subunit Alp3): apl3delta (deletion, microscopy) PMID:26749213
- end4 (clathrin adaptor End4): end4delta (deletion, microscopy) PMID:19808887
- myo1 (myosin I myo1): myo1delta (deletion, microscopy) PMID:16087707

Further genes annotated to more specific terms (7):
acp1 adf1 cdc8 dip1 fim1 sec3 wsp1
